Organism: Mus musculus
Source: Mouse Genome Informatics, Mammalian Phenotype annotations of single-gene genotypes

Genes whose perturbation gives this phenotype (8):
- Dgat1 (diacylglycerol O-acyltransferase 1): Dgat1<tm1Far>/Dgat1<tm1Far> PMID:19028692
- Farp2 (FERM, RhoGEF and pleckstrin domain protein 2): Farp2<tm1a(KOMP)Wtsi>/Farp2<tm1a(KOMP)Wtsi> PMID:25340873
- Frl (furloss): Frl<a>/Frl<+> PMID:6863894; Frl<b>/Frl<+> PMID:6863894; Frl<c>/Frl<+> PMID:6863894
- jb (juvenile bare): jb/jb PMID:9656467
- jd (juvenile depilation): jd/jd
- Lrig1 (leucine-rich repeats and immunoglobulin-like domains 1): Lrig1<tm1a(EUCOMM)Wtsi>/Lrig1<tm1a(EUCOMM)Wtsi> PMID:24652767; Lrig1<tm1a(EUCOMM)Wtsi>/Lrig1<tm1a(EUCOMM)Wtsi> PMID:25340873
- Msx2 (msh homeobox 2): Msx2<m1Btlr>/Msx2<m1Btlr>
- Nsun2 (NOL1/NOP2/Sun domain family member 2): Nsun2<tm1a(EUCOMM)Wtsi>/Nsun2<tm1a(EUCOMM)Wtsi> PMID:24652767; Nsun2<tm1a(EUCOMM)Wtsi>/Nsun2<+> PMID:25340873

Phenotype: abnormal hair shedding
anomaly in the hair cycle changes the timing of the hair loss that normally follows the anagen phase
Identifier: MP:0008861
Parent terms: is a abnormal hair cycle
